Organism: Mus musculus
Source: Alliance of Genome Resources disease annotations
Evidence codes: IEA electronic annotation

Associated genes (3):
- Tap1 (transporter 1, ATP-binding cassette, sub-family B (MDR/TAP)): implicated via orthology, IEA based on TAP1 (Hsa)
- Tap2 (transporter 2, ATP-binding cassette, sub-family B (MDR/TAP)): implicated via orthology, IEA based on TAP2 (Hsa)
- Tapbp (TAP binding protein): implicated via orthology, IEA based on TAPBP (Hsa)

Disease: MHC class I deficiency
A severe combined immunodeficiency that is characterized by recurrent bacterial, viral, and fungal infections, especially of the lung, and sterile necrotizing granulomas of the skin, develops_from deficiency or decreased surface expression of MHC Class I, has material basis in autosomal recessive inheritance of mutation affecting MHC Class I production or expression and frequently involves TAP1 and TAP2 subunits, and is typically asymptomatic in infancy.
Identifier: DOID:0060009
Synonyms: Bare Lymphocyte Syndrome, Type 1; Bare Lymphocyte Syndrome, Type I; BLSI; BLS, Type I; HLA class I deficiency
Parent terms: is a severe combined immunodeficiency
